# hematologic cancer

Organism: Xenopus laevis
Source: Alliance of Genome Resources disease annotations
Further genes annotated only to more specific terms: 529
Evidence codes: IEA electronic annotation

An organ system cancer located in the hematological system that is characterized by uncontrolled cellular proliferation in blood, bone marrow and lymph nodes.

Associated genes (3):
- slc19a1.L (solute carrier family 19 (folate transporter), member 1 L homeolog): implicated via orthology, IEA based on SLC19A1 (Hsa)
- tp53.L (tumor protein p53 L homeolog): implicated via orthology, IEA based on TP53 (Hsa)
- tp53.S (tumor protein p53 S homeolog): implicated via orthology, IEA based on TP53 (Hsa)

Identifier: DOID:2531
Synonyms: blood cancer; hematological malignancies; hematological malignancy; hematological tumors; hematologic malignancies; hematologic malignancy
Parent terms: is a organ system cancer; is a Hematologic Neoplasms
Child terms with annotated genes: lymphoma (325); leukemia (373); bone marrow cancer (262); central nervous system hematologic cancer (6); myeloid sarcoma (6)
